Organism: Bos taurus
Source: Gene Ontology annotations
Aspect: biological process
Evidence codes: IEA electronic annotation

Genes annotated directly (3):
- IL23A (interleukin 23 subunit alpha): involved in, IEA
- HSPH1 (heat shock protein family H (Hsp110) member 1): involved in, IEA
- IL12B (interleukin 12B): involved in, IEA

Further genes annotated to more specific terms (1):
RASAL3

GO term: positive regulation of NK T cell activation
Any process that activates or increases the frequency, rate or extent of natural killer T cell activation.
Identifier: GO:0051135
Synonyms: positive regulation of natural killer T cell activation; positive regulation of natural T cell activation; positive regulation of NK T lymphocyte activation; positive regulation of NK T-cell activation; positive regulation of NK T-lymphocyte activation; positive regulation of NKT cell activation
Parent terms: is a positive regulation of alpha-beta T cell activation; is a regulation of NK T cell activation
Regulates: positively regulates NK T cell activation
Child terms with annotated genes: positive regulation of NK T cell proliferation (3)
